# tRNA re-export from nucleus

Organism: Mus musculus
Source: Gene Ontology annotations
Aspect: biological process
Evidence codes: IBA biological aspect of ancestor; IEA electronic annotation

The directed movement from the nucleus to the cytoplasm of a tRNA that was previously exported to the cytoplasm and then imported back into the nucleus. The processes of primary tRNA export and secondary export (re-export) can be distinguished because in organisms in which tRNA splicing occurs in the cytoplasm, the export of a mature tRNA must occur by re-export.

Genes annotated directly (1):
- Xpot (exportin, tRNA (nuclear export receptor for tRNAs)): involved in, IEA; IBA

Identifier: GO:0071528
Synonyms: tRNA reexport from nucleus
Parent terms: is a tRNA export from nucleus
